Organism: Homo sapiens
Source: Enrichr library Virus-Host PPI P-HIPSTer 2020
Set type: human proteins that interact, or are predicted to interact, with a virus or viral protein
Resource: http://phipster.org/

Genes (43):
- ACBD7 (acyl-CoA binding domain containing 7)
- APP (amyloid beta precursor protein)
- BAG3 (BAG cochaperone 3)
- BRCA1 (BRCA1 DNA repair associated)
- CD8A (CD8 subunit alpha)
- CDK2 (cyclin dependent kinase 2)
- CTNNB1 (catenin beta 1)
- CUL1 (cullin 1)
- CUL3 (cullin 3)
- EGFR (epidermal growth factor receptor)
- ELAVL1 (ELAV like RNA binding protein 1)
- ESR1 (estrogen receptor 1)
- GRB2 (growth factor receptor bound protein 2)
- GSK3B (glycogen synthase kinase 3 beta)
- H2AC1 (H2A clustered histone 1)
- H2AC11 (H2A clustered histone 11)
- H2AC12 (H2A clustered histone 12)
- H2AC14 (H2A clustered histone 14)
- H2AC18 (H2A clustered histone 18)
- H2AC20 (H2A clustered histone 20)
- H2AC25 (H2A clustered histone 25)
- H2AC4 (H2A clustered histone 4)
- H2AC6 (H2A clustered histone 6)
- H2AC7 (H2A clustered histone 7)
- H2AJ (H2A.J histone)
- H2AX (H2A.X variant histone)
- HBM (hemoglobin subunit mu)
- HSPA4 (heat shock protein family A (Hsp70) member 4)
- ING2 (inhibitor of growth family member 2)
- NPM1 (nucleophosmin 1)
- PLS3 (plastin 3)
- POU2F1 (POU class 2 homeobox 1)
- PSMD1 (proteasome 26S subunit, non-ATPase 1)
- SMARCA5 (SNF2 related chromatin remodeling ATPase 5)
- SNX6 (sorting nexin 6)
- SQSTM1 (sequestosome 1)
- STAT3 (signal transducer and activator of transcription 3)
- SUMO2 (small ubiquitin like modifier 2)
- TP53 (tumor protein p53)
- UBC (ubiquitin C)
- VCP (valosin containing protein)
- YWHAQ (tyrosine 3-monooxygenase/tryptophan 5-monooxygenase activation protein theta)
- YWHAZ (tyrosine 3-monooxygenase/tryptophan 5-monooxygenase activation protein zeta)

Gene set: Human enterovirus C118 3D
